Transcription factor: GLI3 (GLI family zinc finger 3)
Species: Homo sapiens
Database: ChEA3 tissue library, prostate
Content: genes co-expressed with the factor in samples of this tissue

Co-expressed genes (300):
SPEG, NHS, AGPAT4, ZNF469, MAML2, MAP3K4, BLCAP, PALLD, COL7A1, BNC2, EYA4, TNC, JPH2, PLEKHA2, NPAS2, PLAGL1, PXDN, ZFP36L1, FAM120B, PDLIM7, KLF10, PLEKHH2, DENND2A, DENND2B, SLC12A4,
MEIS1, KANK2, RBMS1, RBFOX2, SMOC1, SLIT2, ERAP1, RBPMS, COL4A2, MCC, NYNRIN, ERC1, DCAF5, WWTR1, COL5A3, AUTS2, SLMAP, APOBEC3G, TNS1, MICALL2, TPM4, TIMP3, EGR1, SORCS2, MYO9B,
AHNAK, INAVA, THBS1, PPP1R12C, HDAC7, NOL4L, SPTBN1, SYNE1, COL6A3, LENG8, ROBO1, AOPEP, ARAP3, ARHGEF40, MXRA5, SLC8A1, TRIM38, SNX33, CDC42EP3, FLNA, NAV2, RUNX2, ANO1, UNC13D, SYNPO2,
ZNF516, SH3D19, COL5A1, CCN2, TRANK1, SVIL, FCHSD2, GLIPR1, EVA1C, ATXN1, EPHB6, SMTN, CREB5, COL27A1, BHLHE41, SIK3, PDGFC, PTPRK, PHLDB2, CLASP1, CNTNAP3B, SFRP1, DST, GSN, PARVA,
ZSWIM4, FAT4, FCHSD1, SPRY1, COL4A4, PHLDB1, GPATCH8, IL7R, TACC1, SH3PXD2A, ZNF655, COL6A2, FOXC1, STRA6, TGFB2, LOXL1, TCF7, TIAM2, SH2D3A, HIC1, BHLHE40, PXDC1, NHSL2, TSPYL5, PPP4R1L,
COL6A1, NDE1, PPP1R13L, COL14A1, NUAK1, CUX1, PLIN4, MYLK, KLF12, ETV6, CCN1, OSBPL7, MAMLD1, BCL2, FBXO32, FRMD6, DKK1, SEMA3F, THSD4, MYOCD, PDE5A, BOC, GPR161, CCDC80, KLF7,
FBLN1, ARHGAP31, NFATC4, MRTFA, ZNF248, ARHGEF28, PRKCA, FOXO1, SAMD4A, ATG16L2, RNF217, DLGAP4, TAB2, SETBP1, DMD, ARHGAP10, ACTN1, FOSL2, SULF2, LAMA5, STAT2, CAPS, ARHGAP27, CCDC9B, KANK1,
FGFR2, PLXNB1, NAGK, ZFP36L2, RIN2, EPB41L2, ATG14, PLXNA2, SYTL4, LAMA4, PCDHGB7, LRCH1, NRP2, SCUBE3, EPAS1, WDFY2, SH3PXD2B, SEMA4C, SOS1, TRIM56, ZSWIM8, ADCY5, COL4A3, EHBP1L1, IL4R,
DAAM2, FGFR1, PLA2R1, FILIP1L, CARINH, TMEM127, SORBS1, RBM33, TPM1, EOGT, AKAP12, CPED1, FBXL7, GSAP, ATP2B4, RNF152, DMPK, STARD9, PTK2, FHL2, PPP1R12B, RAB11FIP1P1, GALNT6, SYNPO, GABRE,
TCF7L1, ARID1B, TNS3, SNED1, TENM3, DNAAF9, WWC2, RNF207, NINL, GABBR1, TRAF1, MSMP, IGFBP5, RBM6, ANO6, NR2F1, GPRASP1, CHD9, KCNN4, ITGA1, ZEB2, ITGB8, WWC3, LTBP2, STX16,
TTLL3, RUNX1T1, EP300, TRIB2, C1QTNF1, ZNF423, RBMS3, CRISPLD2, ROS1, HECA, PML, DOCK6, KRT86, PCSK7, SH3RF2, TRAF3IP2, LRP1, ADAM33, SHROOM4, STOM, QKI, DMWD, ARL4C, HEG1, CLIP3,
STAT6, LARGE1, JAZF1, KMT2A, PNRC1, FSTL1, GLIS3, C2CD2, ZNF251, PBX1, NEDD9, BIN3, HOXD10, TEAD3, PDE7B, PTPN14, SCHIP1, NFKBIZ, ANOS1, HSPB6, DAB2, MARK2P11, SMG6, SRSF5, HOXB3
